Organism: Homo sapiens
Source: MSigDB 2026.2.Hs, GO biological process

Members (18):
BMP4, BMP7, CDC42, DCHS1, EDN1, EDNRA, FLRT3, FOLR1, MESP1, MIR1-1, NDRG4, NOTCH1, PDGFRB, PITX2, POPDC1, SEMA3C, SNAI2, TBX5

Gene set: GOBP_CELL_MIGRATION_INVOLVED_IN_HEART_DEVELOPMENT
cell migration involved in heart development
Exact source: GO:0060973
